# MBD5 (methyl-CpG binding domain protein 5)

Organism: Homo sapiens
Source: ChIP-Atlas target genes
Method: ChIP-seq peaks within 1 kb of the transcription start site, averaged over public experiments; at most 1,000 genes are listed

Genes ranked by mean peak score (1000):
GET4, KMT5B, SP2, SPATC1L, CSNK1D, LAMP1, BRWD1, CALM2, UBB, CDIPT, PDXDC1, RABEP1, HEXA, TCF3, TSC1, GFI1B, BAX, POLR2J3, TADA3, ARPC4-TTLL3, ARPC4, LRP6, COMMD6, UCHL3, SLC35E2B,
RHBDD3, EWSR1, CCNI, WASHC2A, CCNG2, H2BC12, H2AC12, MCOLN1, WASHC2C, H2BC11, H2AC11, DOHH, ATP6V0D1, YY1AP1, DAP3, PMVK, KMT2A, DNM2, ZKSCAN2, MTHFR, CLCN6, FOXJ3, AP5Z1, ATG101, RNF187,
TOM1L2, DRC3, GNB2, FOS, PDE4A, NOCT, PTDSS1, MTERF3, FUS, IQCH, AAGAB, PRKCI, PIK3R3, WASF2, FLCN, RPS26, ATF4, HEXIM1, ZNF219, CDK4, UROS, BCCIP, UTP18, MBTD1, RMND1,
DCPH1, H2AC19, H2AC18, RFX1, UBE2Q1, MTF2, KDM4B, PPP1R13L, POLR1G, ZNF335, ASH1L, FBH1, ANKRD16, ZWILCH, RPL4, H2BC26, H2AC25, UFD1, CDC45, CLCN7, ALDH4A1, TARDBP, FAM227A, CBY1, KMT2D,
PPP5D1P, CALM3, PKNOX1, TSPAN4, POLR2L, UBC, SELENOW, POR, RAD9A, AMDHD2, TIGD5, EEF1D, PEAK1, HMG20A, CDON, EED, ATXN2L, NPAS4, HYAL2, RBL1, KDM5C, GTPBP6, RNASEK, FAM53C, CDC25C,
DISP3, NDST2, ANKRD13A, CENPN, LRPPRC, FRAT1, RNPS1, MYO9B, HAUS8, BZW2, ANKMY2, KAT5, SS18, JOSD2, HDAC2, FAF2, DDX39B, SLC39A10, POLG, HIBADH, PARK7, NLK, GPR108, AP1G1, BRPF1,
INAVA, FRAT2, NR6A1, STK35, SMC3, DGAT2, SETD1A, SYVN1, H2BC17, H2AC17, CLTC, DNAAF3, TRMO, PHIP, SPATA17, GPATCH2, ENDOV, RPUSD4, SIRAL1, EIF4A2, MAF1, WASF1, CDC40, DDX17, ZNF687,
UBE2B, CDKL3, DENR, ZBTB4, POLR2A, MARCHF8, AKIRIN1, EIF3B, SLC25A25, NAIF1, RPL32, HAP1, TRAPPC2L, GALNS, MVK, KDM3A, AK2, PTCD3, POLR1A, PKM, KLHL12, PNN, RAB5B, MGRN1, ATF7-NPFF,
ATF7, HEXIM2, RPN2, MROH8, C21orf91, FLAD1, STAT3, ZFAND3, PRMT1, GARIN5A, EMC10, CD164, PLD3, C19orf47, CIC, BZW1, WDPCP, MDH1, SLC35A5, PHRF1, ATG3, FAM110A, CFAP20, TBL3, UQCRH,
LRRC41, NEURL2, CTSA, KCTD9, CDCA2, TCP11L2, HOXC13, CDK16, LRCH4, FBXO24, ADI1, NDUFB1, CPSF2, PUM1, MRPS11, MRPL46, UQCRC2, CFAP77, KHSRP, ATAD2, OSTC, PAFAH2, SLC35E2A, DNMT1, HNRNPA2B1,
CBX3, GABARAP, GET3, C1orf159, DOLPP1, SPPL3, ULK4, MOB3A, IZUMO4, FAM156A, H3C4, H2BC7, H2AC7, TMEM260, HPS5, GTF2H1, TAF6, CNPY4, ILF3, CEP162, GPR137, BAD, UBA1, PPP1CC, CTNNB1,
SNRPB, HNRNPC, CNOT6, KCNAB2, IFT52, OXR1, WRAP53, TP53, RCOR1, OGA, VPS33A, PHF5A, ACO2, TMEM94, OSBP, EVI5L, RPS29, CFAP221, ROBO1, LSR, RAD51AP1, FERRY3, TTLL7, MLST8, CDCA7,
PKIA, CCDC124, ATP6V0B, GABPB2, RBM23, OGT, RPL5, DVL2, CYTH2, CDCA7L, MOCS3, DPM1, ZDHHC5, H2BC21, H2AC21, H2AC20, MTMR14, RPL6, RPL12, LRSAM1, TSC2, NTHL1, ZBTB40, BLCAP, PRKDC,
MCM4, PSIP1, VPS37B, COMMD4, H2BC5, STX4, NOL8, CENPP, ZMYM4, SOD2, RAVER1, CLN3, RWDD1, TAF15, DDX5, BCL6, PFDN4, RPL27, AKT2, RCOR3, HARBI1, ATG13, IFRD2, PGK1, GRN,
PAXIP1, DNAJC28, PHLDB2, CDK12, PRR14, SGO1, CSTB, PEF1, GBA1, SRSF7, SETD5, KPNB1, NAPA, PES1, P4HB, GUK1, SRI, MAT2A, EIF4A3, TBC1D10B, MYL11, ARRDC4, KDM5A, CCDC77, RCBTB1,
UFSP2, USP36, RPL19, CNOT10, TBC1D30, GNS, SYNRG, ZSWIM4, SMG5, BLOC1S1, ATP6V1H, GIPC1, RPL38, CSNK2A1, STRBP, SIRT4, DNAJB12, HOXB7, ZBED11, HNRNPL, SNAP29, PI4KA, TBC1D17, AKT1S1, FEM1A,
BRAT1, IBA57, TEPSIN, NDUFAF8, TMUB2, TMEM116, GRIPAP1, ERP29, ATP8A1, EIF4A1, BCAS2, WBP2, FBXO33, TPR, SPRED1, ODR4, MED23, PRDM10, UIMC1, TSR3, GNPTG, ZNF300, MFSD1, AP3M2, CCDC88A,
PRTN3, ERCC6L2, HDAC1, CENPE, RRAGC, SFSWAP, ZZZ3, KHDRBS1, RAB28, ATP6V1G1, ZC3H6, SHPK, MAOA, HHIPL1, CTNS, CCDC85C, ASPSCR1, EIF4G3, SNAP47, KAT6B, JMJD4, ALDH18A1, TSNAX, NUMB, EFTUD2,
DNAAF19, BANP, ATG16L2, RANBP2, UVRAG, TMEM160, SNRNP70, ZNF76, H4C15, H4C14, WDR81, AFF1, CALR3, C19orf44, MRTFA, SLC25A11, RNF167, WTAP, HNRNPH2, MEF2A, LIN54, SKA2, PRR11, RARB, SPRTN,
SMARCD2, SASH1, EXOC8, SP1, RPL29, SPNS1, MRPL55, MRPL38, SUGP1, SF3B5, MAU2, WHR1, DXO, RETREG2, CNPPD1, HGS, ARL16, CHMP3, MICOS13, HSD11B1L, DPP9, NUDT3, IGF2R, KATNB1, PER2,
H2BC4, H2AC6, ELL, TIMM22, NAGPA, CYP51A1, SRCAP, LOC730183, SMARCAL1, PRCC, EPHA7, RBM15, SDE2, ARL17B, ARL17A, PDE12, RPS11, WDTC1, ATP5F1B, IPO13, DCAF7, CCT5, ATPSCKMT, CHAF1A, TOB2,
NPTN, STIP1, PEMT, MAP2K2, ARF3, MYL12A, HSPE1-MOB4, HSPE1, HSPD1, ITGB3BP, EFCAB7, ABCA3, SNX12, MRPS23, BMAL1, QRICH1, TRAF2, SNX15, NME1-NME2, NME1, RPL35, ARPC5L, ARAF, RPS3, LYRM1,
DCUN1D3, ATG9A, ANKZF1, TMEM18, PGBD2, ZSWIM3, ACOT8, TMEM115, ADPGK, FAM76A, TOM1, ZNF576, IRGQ, RPS3A, LMAN2, LYNX1-SLURP2, LYNX1, CSNK1G2, SLC38A7, RAB11B, DAGLA, ANKRD12, AFF4, THOC3, UBE3C,
ANKHD1-EIF4EBP3, ANKHD1, CDC5L, PIP4P1, VMAC, NDUFA11, GID4, ATPAF2, AP2S1, MRPL24, NDUFS3, KBTBD4, TSPAN31, UBE2A, DEDD, RPGRIP1L, LAMTOR1, FTO, MPND, PRRC2A, SLX1B, SLX1A, OPA3, BOLA2B, BOLA2,
YARS1, S100PBP, FCHSD2, SSBP1, NECTIN3, UBE2I, PROSER3, PODNL1, HSPB6, DCAF15, CNOT1, CALM1, OSGEP, APEX1, TIPIN, KIF1B, TPP1, KAT7, BCAS3, DYRK1B, RIOK2, GSTA4, NOTCH2NLC, ENSA, RPS19,
NOP16, HIGD2A, ABHD2, YJU2, DHDDS, MAN1B1, PPM1L, PAK1IP1, C6orf52, KPTN, ETFA, PRDX2, H2BC15, H2AC15, TRNAU1AP, HINT3, TSSC4, RPL22, RPS7, RITA1, DRAP1, DDX54, C11orf68, H4C3, NR1H2,
FNDC3A, DNAJC14, EIF2D, RMND5B, IREB2, THRAP3, NOTCH2NLB, DHX8, LOXL3, DOK1, MED4, NVL, XRCC2, RBBP5, PRR19, PAFAH1B3, SREK1IP1, CWC27, CEP63, ANAPC13, PRDX1, PHF12, DNAJA3, MTCH1, MBLAC1,
BRAF, HDGFL2, GGA1, UCHL1, SKIC2, NELFE, C19orf48P, BOD1, CABIN1, BTRC, EMD, YTHDF2, SLC35B2, CUL2, TMEM219, EIF1, SUPV3L1, LANCL2, USP15, UBE2D2, PGS1, DICER1, CACTIN, HASPIN, PGP,
RPP38, CECR2, UBE2D3, TFPT, PRPF31, SUMF1, KIF1C, INCA1, FGF11, PAK1, ESYT2, DDX42, CCDC47, NOTCH2, TMEM259, SLC60A2, MRPS7, GGA3, STK32C, LRRC27, TRIP12, NUP188, NBPF1, FBXO36, FBXL19,
DOLK, TUBB4B, PRPF40A, ARL6IP6, RPL3, MYL12B, RPL10A, UCKL1, LUC7L2, FMC1-LUC7L2, FMC1, TXLNA, RALY, HNRNPH1, TMEM39B, TAOK2, EIF1AD, BANF1, TNRC6B, PTOV1, ATP6V1C1, SRSF1, NARF, MIA2, EIF5,
CCDC59, REXO4, TDRKH, NMT1, DCAKD, PMF1-BGLAP, PMF1, XPNPEP3, ST13, GABPB1, HAGH, FAHD1, TPBG, SLBP, NPRL2, CYB561D2, COPS5, PYGO2, LOC101928120, NCDN, KIAA0319L, GATAD2A, ZMAT5, VPS26A, UQCR10,
POFUT2, DUS3L, MAFG, COA6, ZBTB21, ZNF165, STMN1, FANCD2, SRXN1, RPS6, RBSN, MZF1, ACAP2, OGDH, NGDN, ZNF77, PPP6R1, MRPS24, TTC21B, DCP1A, ALKBH7, PGD, H2AX, CNOT12, HES4,
DHX9, ATP1B3, ADAT1, ACBD4, IFT27, RRP1, COQ8A, CGGBP1, WARS2, LTBP4, PPP4R3B, LIMD2, CAND1, TMEM53, ARMH1, NOC4L, DDX51, TRMT2A, RPL7A, RANBP1, NFATC2IP, MED22, CLPB, PTPN4, DCP1B,
ANKFY1, ALKBH5, AURKAIP1, RAP2A, GTF2IRD2B, RAB35, FBRS, PTEN, POLR3F, MRPL45, KLLN, DZANK1, RPL24, ZNF593, C1orf232, TOP3A, SMCR8, GAA, ZNF497, PPP1R37, FARSB, EIF2AK3, BTBD9, HDAC4, COMMD9,
ZNF654, IPO4, ELAVL2, RPL11, QTRT1, DDX49, COPE, CCNC, BABAM1, INTS7, DTL, ADNP, ZNF286A, UQCRQ, SOCS5, PCDH9, GDF9, BCL2L1, ZNF143, FAAP24, CEP89, UNK, SEPTIN7, PDK2, ZBTB45,
DYNC2I1, ZNF691, TRIM37, SLC39A7, RXRB, NUP133, FDXR, CWC25, PABPN1, UNG, TJP2, PUF60, RNF103-CHMP3, RMND5A, PREPL, CAMKMT, SIRT2, NFKBIB, S100A13, ETF1, CHTOP, SNRPD3, GUCD1, PNKD, PAGR1,
CMSS1, CHCHD6, AAMP, RPS10-NUDT3, RPS10, RFC5, NDUFS7, TMEM45A, USPL1, SSR4, IDH3G, HMGB1, CENPA, SEC13, QTRT2, FDXACB1, CCDC191, CFAP68, RPS2, ASAH1, TOP2A, RAD23A, UQCC4, HNRNPA0, RPS4X,
MIB2, AKAP1, TSNAXIP1, SSNA1, RANBP10, ANAPC2, UPF2, UBE2C, H3-3B, BOLA2-SMG1P6, ARHGEF12, UBA52, G3BP1, ZNF292, VCPIP1, TBC1D13, COLEC11, C8orf44-SGK3, RPS12, GLRX5, RNF220, AJUBA, VPS11, RPS14, TMEM43,
CHCHD4, NFE2L1, EIF4G2, CDC7, SRP9, RPL17-C18orf32, RPL17, TBX6, TCF19, RPA2, LTV1, CCHCR1, CEP41, ANKRD13C, IQSEC3, TSLIG1, RBBP4, LRRC37A3, ZNF414, PPAN-P2RY11, PPAN, JUP, CFAP144, CUTA, MYL5,
COPS3, ATP5ME, POLR1B, RPL9, LIAS, COQ9, CIAPIN1, SRFBP1, CTU1, SHPRH, ORMDL3, ZNF554, RACGAP1, IMPDH2, BOLA1, ABCB8, SBNO1, UBALD2, H4C11, RBM17, SLC36A1, PREB, MPC2, H2AC4, DCAF6
